Organism: Homo sapiens
Source: Orphanet rare diseases and associated genes

Associated genes (1):
- FBLN1 (fibulin 1): disease-causing germline mutation(s), PMID:24084572

Disease: FBLN1-related developmental delay-central nervous system anomaly-syndactyly syndrome
FBLN1-related developmental delay-central nervous system anomaly-syndactyly syndrome is a rare, genetic, multiple congenital anomalies/dysmorphic syndrome characterized by delayed motor development, intellectual disability, dysarthria, pseudobulbar signs, cryptorchidism, and syndactyly associated with a  FLBN1  gene point mutation. Macular degeneration and signs of brain atrophy and spinal cord compression have also been reported.
Identifier: ORPHA:404451
Parent terms: is a Multiple congenital anomalies/dysmorphic syndrome-intellectual disability; is a Genetic multiple congenital anomalies/dysmorphic syndrome-intellectual disability
